# positive regulation of renal water transport

Organism: Homo sapiens
Source: Gene Ontology annotations
Aspect: biological process
Evidence codes: IEA electronic annotation; ISS sequence or structural similarity

Any process that activates or increases the frequency, rate or extent of renal water transport.

Genes annotated directly (1):
- INPP5K (inositol polyphosphate-5-phosphatase K): involved in, ISS; IEA

Identifier: GO:2001153
Parent terms: is a positive regulation of transport; is a positive regulation of multicellular organismal process; is a regulation of renal water transport
Regulates: positively regulates renal water transport
